[acyl-carrier-protein] S-malonyltransferase activity
Pseudomonas aeruginosa PAO1, Gene Ontology annotations

Catalysis of the reaction: malonyl-CoA + [acyl-carrier protein] = CoA + malonyl-[acyl-carrier protein].

Identifier: GO:0004314
Synonyms: [acyl-carrier protein] S-malonyltransferase activity; ACP S-malonyltransferase activity
Parent terms: is a S-malonyltransferase activity
Aspect: molecular function
Evidence codes: IBA biological aspect of ancestor; IEA electronic annotation

Genes annotated directly (2):
- fabD (malonyl CoA-ACP transacylase): enables, IEA; IBA
- PA0214 (acyl transferase): enables, IEA; IBA
